# X-linked amelogenesis imperfecta hypoplastic/hypomaturation 2

Organism: Rattus norvegicus
Source: Rat Genome Database disease ontology annotations
Evidence codes: ISO sequence orthology

An amelogenesis imperfecta associated with mutation in a gene in the Xq22-q28 region.

Genes annotated directly (12):
- Adnp (activity-dependent neuroprotector homeobox): ISO from ClinVar PMID:25741868
- Arid1b (AT-rich interaction domain 1B): ISO from ClinVar PMID:22426309
- Arsl (arylsulfatase L): ISO from ClinVar PMID:16199547
- Braf (B-Raf proto-oncogene, serine/threonine kinase): ISO from ClinVar PMID:16439621
- Csnk2a1 (casein kinase 2 alpha 1): ISO from ClinVar
- Dhdds (dehydrodolichyl diphosphate synthase subunit): ISO from ClinVar PMID:28492532
- Map2k1 (mitogen activated protein kinase kinase 1): ISO from ClinVar PMID:12370306
- Mtor (mechanistic target of rapamycin kinase): ISO from ClinVar PMID:23636326
- Phip (PHIP subunit of CUL4-Ring ligase complex): ISO from ClinVar
- Plcg1 (phospholipase C, gamma 1): ISO from ClinVar PMID:25741868
- Sack1h (scaffolding CK1 anchoring protein H): ISO from ClinVar
- Stxbp1 (syntaxin binding protein 1): ISO from ClinVar PMID:23708187

Identifier: DOID:0110059
Synonyms: AIH3; amelogenesis imperfecta 3, hypoplastic type; amelogenesis imperfecta type IE X-linked 2; Atrophodermia reticulata; Atrophodermia reticulata symmetrica faciei; Atrophodermia vermiculata
Parent terms: is a amelogenesis imperfecta; is a syndrome; is a keratosis follicularis; is a Multiple Abnormalities
